Organism: Drosophila melanogaster
Source: Gene Ontology annotations
Aspect: molecular function
Evidence codes: IBA biological aspect of ancestor; IEA electronic annotation

Genes annotated directly (1):
- Hmgcr (HMG Coenzyme A reductase): enables, IEA; IBA

GO term: hydroxymethylglutaryl-CoA reductase (NADPH) activity
Catalysis of the reaction: (R)-mevalonate + CoA + 2 NADP+ = (S)-3-hydroxy-3-methylglutaryl-CoA + 2 H+ + 2 NADPH.
Identifier: GO:0004420
Parent terms: is a oxidoreductase activity, acting on the CH-OH group of donors, NAD or NADP as acceptor
